Organism: Homo sapiens
Source: Harmonizome dataset GeneRIF Biological Term Annotations
Set type: biological term
Association: gene-biological term associations from literature-supported statements describing functions of genes
Measurement: association by literature curation

Genes (11):
- TIMMDC1 (translocase of inner mitochondrial membrane domain containing 1)
- VKORC1 (vitamin K epoxide reductase complex subunit 1)
- EGFR (epidermal growth factor receptor)
- ITGA2 (integrin subunit alpha 2)
- SLC6A1 (solute carrier family 6 member 1)
- SLC5A1 (solute carrier family 5 member 1)
- ITGB3 (integrin subunit beta 3)
- ALOX5AP (arachidonate 5-lipoxygenase activating protein)
- SEC61B (SEC61 translocon subunit beta)
- IAPP (islet amyloid polypeptide)
- HRH4 (histamine receptor H4)

Gene set: membraneembedded
